# WAY-113729

Organism: Homo sapiens
Source: Probes & Drugs

Targets (6):
- KAT2A (lysine acetyltransferase 2A): biochemical pActivity 5.54
- L3MBTL1 (L3MBTL histone methyl-lysine binding protein 1): biochemical pActivity 4.5
- KMT2A (lysine methyltransferase 2A): biochemical pActivity 4.85
- MEN1 (menin 1): biochemical pActivity 4.85
- BLM (BLM RecQ like helicase): biochemical pActivity 4.85
- CTDSP1 (CTD small phosphatase 1): biochemical pActivity 5.42
